face skin
Mus musculus, Alliance of Genome Resources curated wild-type expression

Identifier: EMAPA:36657
Parent terms: part of face; part of head skin
Child terms with annotated genes: lip skin (12)
Aspect: anatomical structure

Genes expressed here (29):
- Wnt6 (WNT family member 6): (TS21, RNA in situ) PMID:41253813
- Pthlh (parathyroid hormone-like peptide): (TS20, RNA in situ) PMID:8840192
- Serpinh1 (serine (or cysteine) peptidase inhibitor, clade H, member 1): (TS24, immunohistochemistry) PMID:9880238
- Egr1 (early growth response 1): (TS21, immunohistochemistry) PMID:28778995
- Slitrk6 (SLIT and NTRK-like family, member 6): (TS21, RNA in situ) PMID:14643680; (TS23, RNA in situ) PMID:14643680
- Mafb (MAF bZIP transcription factor B): (TS21, RNA in situ) PMID:20436469
- Penk (preproenkephalin): (TS23, RNA in situ) PMID:29122676
- Col23a1 (collagen, type XXIII, alpha 1): (TS26, immunohistochemistry) PMID:16728390
- Msx1 (msh homeobox 1): (TS20, RNA in situ) PMID:7577436; (TS22, RNA in situ) PMID:7577436; 1 more
- Mir205 (microRNA 205): (TS21, RNA in situ) PMID:26864490; (TS20, knock-in reporter) PMID:28511845
- Fermt1 (fermitin family member 1): (TS20, RNA in situ) PMID:28363736
- Cdh1 (cadherin 1): (TS20, knock-in reporter) PMID:15673570
- Lipg (lipase G, endothelial type): (TS21, RNA in situ) PMID:15576837
- Tfap2b (transcription factor AP-2 beta): (TS22, RNA in situ) PMID:33460639; (TS23, RNA in situ) PMID:29122676; 1 more
- Pax3 (paired box 3): (TS20, immunohistochemistry) PMID:16316407
- Trps1 (transcriptional repressor GATA binding 1): (TS27, RT-PCR) PMID:18713754; (TS22, RNA in situ) PMID:18713754; 3 more
- Avil (advillin): (TS20, knock-in reporter) PMID:18160648
- Cers3 (ceramide synthase 3): (TS20, RNA in situ) PMID:28363736
- Wnt3 (WNT family member 3): (TS21, RNA in situ) PMID:41253813
- Has1 (hyaluronan synthase 1): (TS25, immunohistochemistry) PMID:24057227
- Gabrp (gamma-aminobutyric acid type A receptor subunit pi): (TS20, RNA in situ) PMID:28363736
- Krt76 (keratin 76): (TS27, western) PMID:25340345
- Has3 (hyaluronan synthase 3): (TS25, immunohistochemistry) PMID:24057227
- Cldn6 (claudin 6): (TS20, RNA in situ) PMID:28363736
- Mir200c (microRNA 200c): (TS21, RNA in situ) PMID:26864490
- Krt8 (keratin 8): (TS28, immunohistochemistry) PMID:24717433
- Has2 (hyaluronan synthase 2): (TS25, immunohistochemistry) PMID:24057227
- Bmp4 (bone morphogenetic protein 4): (TS21, RNA in situ) PMID:41253813
- Prox1 (prospero homeobox 1): (TS25, knock-in reporter) PMID:31112709

Further genes annotated to more specific terms (11):
- Krt10 (keratin 10)
- Sox10 (SRY (sex determining region Y)-box 10)
- Nkx2-5 (NK2 homeobox 5)
- Krt14 (keratin 14)
- Foxd3 (forkhead box D3)
- Casp14 (caspase 14)
- Krtap13 (keratin associated protein 13)
- Jtb (jumping translocation breakpoint)
- Loricrin (loricrin cornified envelope precursor protein)
- Msx2 (msh homeobox 2)
- Otx1 (orthodenticle homeobox 1)
